Relations of Homo sapiens SLC1A2 in MSigDB transcription factor motif sets, through Pathway Commons

SLC1A2 has its expression controlled by CEBPA; POU2F1; SP1.